Relations of Homo sapiens BMP10 in curated interaction databases, through Pathway Commons

BMP10 interacts with ACVR2A (BioGRID) [PMID 22718755]; ACVR2B (BioGRID) [PMID 22718755]; APOA5 (IntAct/BioGRID) [PMID 32296183]; AQP6 (IntAct/BioGRID) [PMID 32296183]; ARL13B (IntAct/BioGRID) [PMID 32296183]; BIK (IntAct/BioGRID) [PMID 32296183]; BMPR2 (BioGRID) [PMID 22718755]; BSCL2 (IntAct/BioGRID) [PMID 32296183]; BSND (IntAct/BioGRID) [PMID 32296183]; CCDC70 (IntAct/BioGRID) [PMID 32296183]; CD33 (IntAct/BioGRID) [PMID 32296183]; CISD2 (IntAct/BioGRID) [PMID 32296183]; CLDN7 (IntAct/BioGRID) [PMID 32296183]; COQ9 (IntAct/BioGRID) [PMID 32296183]; CREB3L1 (IntAct/BioGRID) [PMID 32296183]; DEXI (IntAct/BioGRID) [PMID 32296183]; EBP (IntAct/BioGRID) [PMID 32296183]; ERP29 (IntAct/BioGRID) [PMID 32296183]; FAM209A (IntAct/BioGRID) [PMID 32296183]; FCGR1A (IntAct/BioGRID) [PMID 32296183]; FCRL4 (IntAct/BioGRID) [PMID 32296183]; FFAR2 (IntAct/BioGRID) [PMID 32296183]; FKBP7 (IntAct/BioGRID) [PMID 32296183]; FNDC9 (IntAct/BioGRID) [PMID 32296183]; GGT6 (IntAct/BioGRID) [PMID 32296183].
BMP10 interacts with GJB1 (IntAct/BioGRID) [PMID 32296183]; GPR152 (IntAct/BioGRID) [PMID 32296183]; GPX8 (IntAct/BioGRID) [PMID 32296183]; IL3RA (IntAct/BioGRID) [PMID 32296183]; JAGN1 (IntAct/BioGRID) [PMID 32296183]; KIR2DL3 (IntAct/BioGRID) [PMID 32296183]; KIR3DL1 (IntAct/BioGRID) [PMID 32296183]; KLRC1 (IntAct/BioGRID) [PMID 32296183]; LRRC25 (IntAct/BioGRID) [PMID 32296183]; LRRC4C (IntAct/BioGRID) [PMID 32296183]; MGST3 (IntAct/BioGRID) [PMID 32296183]; MRPS18B (IntAct/BioGRID) [PMID 32296183]; MS4A3 (IntAct/BioGRID) [PMID 32296183]; MTIF3 (IntAct/BioGRID) [PMID 32296183]; PLPP4 (IntAct/BioGRID) [PMID 32296183]; REEP4 (IntAct/BioGRID) [PMID 32296183]; SERINC3 (IntAct/BioGRID) [PMID 21988832]; SIT1 (IntAct/BioGRID) [PMID 32296183]; SLC10A1 (IntAct/BioGRID) [PMID 32296183]; SLC10A6 (IntAct/BioGRID) [PMID 32296183]; SLC35C2 (IntAct/BioGRID) [PMID 32296183]; SLC38A1 (IntAct/BioGRID) [PMID 32296183]; SLC4A1 (IntAct/BioGRID) [PMID 32296183]; SPAG4 (IntAct/BioGRID) [PMID 32296183]; TCTA (IntAct/BioGRID) [PMID 32296183].
BMP10 interacts with TMEM14B (IntAct/BioGRID) [PMID 32296183]; TMEM31 (BioGRID) [PMID 32296183]; TMEM45B (IntAct/BioGRID) [PMID 32296183]; TMEM86B (IntAct/BioGRID) [PMID 32296183]; TMPRSS2 (IntAct/BioGRID) [PMID 32296183]; TNFSF14 (IntAct/BioGRID) [PMID 32296183]; TNFSF8 (IntAct/BioGRID) [PMID 32296183]; TSPAN31 (IntAct/BioGRID) [PMID 32296183]; VSIR (IntAct/BioGRID) [PMID 32296183].